Organism: Mus musculus
Source: miEAA, GO Annotations indirect mature

microRNAs (12):
- mmu-miR-340-5p
- mmu-miR-223-3p
- mmu-miR-297c-5p
- mmu-miR-669h-3p
- mmu-miR-675-3p
- mmu-miR-758-3p
- mmu-miR-669k-3p
- mmu-miR-34b-5p
- mmu-miR-297a-5p
- mmu-miR-297b-5p
- mmu-miR-129-5p
- mmu-miR-362-5p

microRNA set: regulation of vesicle fusion (GO:0031338)
